Phenotype: Chronic cutaneous wound
Species: Homo sapiens
Database: Human Phenotype Ontology gene annotations
Description: A cutaneous wound that has failed to proceed through the orderly and timely process to produce an atomic and functional integrity, or proceeded through the repair process without establishing a sustained anatomic and functional result.
Identifier: HP:0032676
Synonyms: Chronic nonhealing cutaneous wound
Parent terms: is a Cutaneous wound

Genes with this phenotype in their diseases (2):
- COL7A1 (collagen type VII alpha 1 chain): Autosomal recessive generalized dystrophic epidermolysis bullosa, severe form (ORPHA:79408, frequent); Autosomal recessive generalized dystrophic epidermolysis bullosa, intermediate form (ORPHA:89842, frequent)
- MMP1 (matrix metallopeptidase 1): Autosomal recessive generalized dystrophic epidermolysis bullosa, severe form (ORPHA:79408, frequent)
